KDM4C (lysine demethylase 4C)
Homo sapiens, LncTarD

Positively regulated targets (1):
- MALAT1 (metastasis associated lung adenocarcinoma transcript 1): Colorectal cancer, histone modification, cell metastasis(+);WNT/beta-catenin signaling pathway(+); PMID 31665047
